# ZKSCAN7 (zinc finger with KRAB and SCAN domains 7)

Organism: Homo sapiens
Source: ChEA3 tissue library, cervix
Content: genes co-expressed with the factor in samples of this tissue

Co-expressed genes (300):
AMY1A, MEF2C, ARHGEF15, SPECC1L-ADORA2A, HOATZ, AVPR1A, RP13-512J5.1, SASH3, BPI, TSLP, CDC42EP3, RP11-295P9.13, SMIM31, UBE2L5, C10orf143, ANKRD36BP1, C7, GASK1B, TZMP1, PSPC1P1, DNAJB13, CAPN5, BLNK, RP1-274L7.4, SMIM26,
SMIM8, RP11-52B19.10, PIP4P2, IGHGP, KALRN, ASRGL1, UGT2B17, CR848007.2, DAAM2, ADH1B, RP11-507K12.1, TPTE2P6, C11orf97, RNASE4, RP11-89K11.1, HYDIN, SLC16A12, BAALC, OR14A2, CALHM6, UBE2Q2P1, FRG1HP, TRPV2, ZNF773, SCGB1D2,
CCDC175, GABARAP, ZFP92, PABPC5, AKTIP, STARD5, SSPN, TIRAP, ARSD, DDIT4L, RRN3P2, AMY1B, LDB2, KCNC2, ROCK1P1, RAI2, RP11-15B24.5, KCNN3, ADAP2, RP11-309L24.4, RP11-248C1.3, FOXN3, TRGV3, RP11-467J12.4, GRIP2,
IDS, TET1, CUBN, TPTE2P2, PRKG1, TRIL, SLC1A7, ST3GAL1P1, DPT, GATM, TMEM26, TMF1, XYLT1, PDXDC2P, ABCB4, ASXL3, NCAM1, CHMP4A, ACYP2, GDF7, PODN, TECPR2, NEFL, AC108938.5, GPAA1P2,
TMEM132B, ROCK1, NXF4, BMS1P7, CAVIN2, MTURN, CWC15, PLXNA4, BMS1P3, TSGA13, CLVS2, LRRC7, GNG2, FAM90A26, LGR5, GOLGA8VP, WASHC2FP, FXYD6, SRD5A2, ZCCHC18, CAPN3, CCM2L, ZNF536, LMOD1, TNNI3K,
IQSEC3, ARHGEF25, AMD1P1, TMEM128, AAMDC, IGSF22, LRRC74BNL, LARP6, RP11-108M9.5, CHST4, SCN9A, YTHDF3, RP11-815J4.6, ARMH4, ARMCX4, KLK11, CDH6, DNAAF4, KRT23, C1QTNF9B, ZCCHC12, ABHD16A, PRICKLE2, SCN3A, SNRPCP3,
CLSTN2, ARSL, UPK1A, RP11-903H12.5, ZNF423, GLUD2, SUGT1, WASHC2EP, NKX6-2, CCDC181, RP11-748H22.1, FMO2, TEX26, RPL23AP53, RIMBP2, MPEG1, HLA-DQB2, RP11-611L7.2, RPL23AP49, SAA2, TPBGL, DPYS, CILP, RP11-266K4.1, DES,
WFIKKN2, SBSN, RP11-301M17.1, RP11-179A10.3, ADIPOQ, LINC02881, FIGNL2, RP11-143N13.4, ZRANB1, DIRC3, SRP54-AS1, OR10G2, SYNJ2BP-COX16, RP6-24A23.6, ADH1A, TP53TG3D, CHL1, CH17-13I23.3, EVX1, VN1R34P, ATE1OSP, AC007237.2, BBOF1, THSD7A, TMEM229A,
AC097374.2, CD27, RP11-132M7.2, TRBV11-3, CD38, OR10AB1P, OR51C1, RP11-368M16.7, GLYATL1P2, IQUB, FER1L6, TRIM26BP, ZFP90, NTF3, ACTA2, INSL6, RP11-294C11.11, ACSM5, XKR5, ACSM1, OR5AH1P, ERICH6, DEFB109D, ERLEC1P1, SMIM10L2A,
FRMPD3, GUCY2C, ENPP7P10, OR7E101P, RP11-182J1.14, RP13-644M16.4, SAA1, FAM228A, GPAA1P1, RP11-74M13.6, RP11-505K9.4, LILRP2, STON1-GTF2A1L, RP11-403I13.4, VASH1, AC055876.1, H3-7, ANO5, VN1R40P, RGS5, CA3, WEE2, TDH, ADAMTS19, RP11-522B15.6,
AC010547.9, SYT9, PGBD4P3, PLAC9, CFAP47, CDX1, SLC9A9, SEC16B, UBE2Q2P16, CLCA4, SMIM10L2B, AC092835.2, LAMP5, RP11-294C11.9, SPDYE15, RP11-73B2.6, SPON1, RP11-119J18.1, KCNJ8, RP11-369J21.13, HMGN2P15, RP11-119D9.4, TSPEAR, LINC02572, RP11-294C11.3,
THBS4, GRM5, OR2A1, RP11-307N16.6, ARSLP1, H3P4, RP11-113C12.4, CSPG4P5, RP13-228J13.10, OR5BA1P, CDR1, NINJ2, RP11-211N8.3, DEFB109A, RP11-100G15.10, AC244489.1, ZNF705A, TUBA3E, BRWD1P2, INHCAP, CH17-212P11.5, TSTD3P, OR52V1P, RP13-210D15.4, RP11-1036E20.7
